# GGGCCAG

Organism: Homo sapiens
Source: miEAA, miRBase Seed family mature

microRNAs (2):
hsa-miR-4726-5p, hsa-miR-4640-5p
